Gene set: G48584BU
Species: Homo sapiens
Database: Enrichr library GlyGen Glycosylated Proteins 2022
Set type: proteins carrying a glycan
Resource: https://www.glygen.org/

Genes (82):
- ADAM17 (ADAM metallopeptidase domain 17)
- AGRN (agrin)
- APOB (apolipoprotein B)
- APOD (apolipoprotein D)
- ATRN (attractin)
- BGN (biglycan)
- BUB1B (BUB1 mitotic checkpoint serine/threonine kinase B)
- CALU (calumenin)
- CD164 (CD164 molecule)
- CD47 (CD47 molecule)
- CDCP1 (CUB domain containing protein 1)
- CELSR1 (cadherin EGF LAG seven-pass G-type receptor 1)
- CELSR2 (cadherin EGF LAG seven-pass G-type receptor 2)
- CLCA2 (chloride channel accessory 2)
- CLU (clusterin)
- COL12A1 (collagen type XII alpha 1 chain)
- COL6A2 (collagen type VI alpha 2 chain)
- CTSD (cathepsin D)
- CYFIP1 (cytoplasmic FMR1 interacting protein 1)
- DNAH11 (dynein axonemal heavy chain 11)
- DSC2 (desmocollin 2)
- ELAPOR1 (endosome-lysosome associated apoptosis and autophagy regulator 1)
- EPB41L3 (erythrocyte membrane protein band 4.1 like 3)
- FKBP9 (FKBP prolyl isomerase 9)
- FN1 (fibronectin 1)
- GLG1 (golgi glycoprotein 1)
- GUSB (glucuronidase beta)
- GXYLT1 (glucoside xylosyltransferase 1)
- HBEGF (heparin binding EGF like growth factor)
- HLA-C (major histocompatibility complex, class I, C)
- HMGCR (3-hydroxy-3-methylglutaryl-CoA reductase)
- HYOU1 (hypoxia up-regulated 1)
- IGF2R (insulin like growth factor 2 receptor)
- IGSF9 (immunoglobulin superfamily member 9)
- ITGA6 (integrin subunit alpha 6)
- ITGAV (integrin subunit alpha V)
- ITGB1 (integrin subunit beta 1)
- ITGB5 (integrin subunit beta 5)
- ITIH4 (inter-alpha-trypsin inhibitor heavy chain 4)
- LAMA1 (laminin subunit alpha 1)
- LAMA2 (laminin subunit alpha 2)
- LAMP1 (lysosome associated membrane protein 1)
- LAMP2 (lysosome associated membrane protein 2)
- LRP1 (LDL receptor related protein 1)
- MAP10 (microtubule associated protein 10)
- MFGE8 (milk fat globule EGF and factor V/VIII domain containing)
- MPZL1 (myelin protein zero like 1)
- MPZL2 (myelin protein zero like 2)
- NAGLU (N-acetyl-alpha-glucosaminidase)
- NCAN (neurocan)
- NECTIN1 (nectin cell adhesion molecule 1)
- OLFML3 (olfactomedin like 3)
- PBXIP1 (PBX homeobox interacting protein 1)
- PEAK1 (pseudopodium enriched atypical kinase 1)
- PLOD3 (procollagen-lysine,2-oxoglutarate 5-dioxygenase 3)
- PLXNB2 (plexin B2)
- POGLUT3 (protein O-glucosyltransferase 3)
- PSAP (prosaposin)
- PTGDS (prostaglandin D2 synthase)
- PTGS2 (prostaglandin-endoperoxide synthase 2)
- PXDN (peroxidasin)
- RPN1 (ribophorin I)
- SEL1L (SEL1L adaptor subunit of SYVN1 ubiquitin ligase)
- SLC39A6 (solute carrier family 39 member 6)
- SLC44A2 (solute carrier family 44 member 2 (CTL2 blood group))
- SORL1 (sortilin related receptor 1)
- SPARC (secreted protein acidic and cysteine rich)
- SSR1 (signal sequence receptor subunit 1)
- ST14 (ST14 transmembrane serine protease matriptase)
- STT3A (STT3 oligosaccharyltransferase complex catalytic subunit A)
- STT3B (STT3 oligosaccharyltransferase complex catalytic subunit B)
- SULF1 (sulfatase 1)
- THBS1 (thrombospondin 1)
- THBS3 (thrombospondin 3)
- TM9SF3 (transmembrane 9 superfamily member 3)
- TMEM131 (transmembrane protein 131)
- TMEM87A (transmembrane protein 87A)
- TSPAN3 (tetraspanin 3)
- UMOD (uromodulin)
- VPS13A (vacuolar protein sorting 13 homolog A)
- VTN (vitronectin)
- WNT5A (Wnt family member 5A)
